# antigen processing and presentation of peptide or polysaccharide antigen via MHC class II

Organism: Rattus norvegicus
Source: Gene Ontology annotations
Aspect: biological process
Evidence codes: ISO sequence orthology

The process in which an antigen-presenting cell expresses antigen (peptide or polysaccharide) on its cell surface in association with an MHC class II protein complex.

Genes annotated directly (1):
- RT1-Da (RT1 class II, locus Da): involved in, ISO

Further genes annotated to more specific terms (23):
Fcgr2b, RT1-Ba, Fcer1g, RT1-B, Unc93b1, Cd74, RT1-DOa, RT1-Ha, RT1-DMa, RT1-Bb, Traf6, Marchf1, RT1-DMb, Ctse, RT1-Db1, Pikfyve, Ifi30, B2m, Arl8b, Marchf8, Lgmn, Ctss, Ap3b1

Identifier: GO:0002504
Synonyms: peptide or polysaccharide antigen processing and presentation of via MHC class II
Parent terms: is a antigen processing and presentation
Child terms with annotated genes: antigen processing and presentation of peptide antigen via MHC class II (23); antigen processing and presentation of polysaccharide antigen via MHC class II (1)
